Germ cell:Gonad
Homo sapiens, Enrichr library CellMarker Augmented 2021

Set type: marker genes of a cell type
Resource: http://biocc.hrbmu.edu.cn/CellMarker/

Genes (82):
- SYCP3 (synaptonemal complex protein 3)
- ATXN3 (ataxin 3)
- HELB (DNA helicase B)
- ZNF766 (zinc finger protein 766)
- TRIM72 (tripartite motif containing 72)
- SLC35E3 (solute carrier family 35 member E3)
- ZNF493 (zinc finger protein 493)
- TERF1 (telomeric repeat binding factor 1)
- ZBTB8B (zinc finger and BTB domain containing 8B)
- CTCFL (CCCTC-binding factor like)
- TCF23 (transcription factor 23)
- ZNF90 (zinc finger protein 90)
- FLVCR1 (FLVCR choline and heme transporter 1)
- YWHAQP5 (YWHAQ pseudogene 5)
- CYB5R5 (cytochrome b5 reductase 5 (putative))
- HTN1 (histatin 1)
- PPIAL4G (peptidylprolyl isomerase A like 4G)
- POU5F1 (POU class 5 homeobox 1)
- ZNF121 (zinc finger protein 121)
- CA5A (carbonic anhydrase 5A)
- ZNF66 (zinc finger protein 66)
- FAM221A (family with sequence similarity 221 member A)
- MIPOL1 (mirror-image polydactyly 1)
- GDPGP1 (GDP-D-glucose phosphorylase 1)
- ZNF431 (zinc finger protein 431)
- APELA (apelin receptor early endogenous ligand)
- CCNB3P1 (cyclin B3 pseudogene 1)
- ZNF891 (zinc finger protein 891)
- ORC6 (origin recognition complex subunit 6)
- SUZ12P1 (SUZ12 pseudogene 1)
- REXO1L1P (REXO1 like 1, pseudogene)
- LIN28A (lin-28 RNA binding posttranscriptional regulator A)
- LRRC69 (leucine rich repeat containing 69)
- PRDM14 (PR/SET domain 14)
- MRPS17P1 (mitochondrial ribosomal protein S17 pseudogene 1)
- GLB1L3 (galactosidase beta 1 like 3)
- NANOG (Nanog homeobox)
- CRIPTO (cripto, EGF-CFC family member)
- ZNF101 (zinc finger protein 101)
- SPINK9 (serine peptidase inhibitor Kazal type 9)
- ZNF674 (zinc finger protein 674)
- KIR3DX1 (killer cell immunoglobulin like receptor, three Ig domains X1 (pseudogene))
- GNRHR2 (gonadotropin releasing hormone receptor 2 (pseudogene))
- ZSCAN10 (zinc finger and SCAN domain containing 10)
- DNAJB7 (DnaJ heat shock protein family (Hsp40) member B7)
- HHLA1 (HHLA1 neighbor of OC90)
- POU5F1B (POU class 5 homeobox 1B)
- OR7D2 (olfactory receptor family 7 subfamily D member 2)
- VRTN (vertebrae development associated)
- ZNF765 (zinc finger protein 765)
- MAPKAPK5 (MAPK activated protein kinase 5)
- ZNF675 (zinc finger protein 675)
- ASB3 (ankyrin repeat and SOCS box containing 3)
- ZFP42 (ZFP42 zinc finger protein)
- ACOXL (acyl-CoA oxidase like)
- ZNF814 (zinc finger protein 814)
- ZNF850 (zinc finger protein 850)
- ABHD18 (abhydrolase domain containing 18)
- BNIP3P28 (BCL2 interacting protein 3 pseudogene 28)
- IZUMO2 (IZUMO family member 2)
- NPAP1 (nuclear pore associated protein 1)
- GRAMD4P3 (GRAM domain containing 4 pseudogene 3)
- ZNF587B (zinc finger protein 587B)
- HNRNPA1P54 (heterogeneous nuclear ribonucleoprotein A1 pseudogene 54)
- C4orf36 (chromosome 4 open reading frame 36)
- GYG2P1 (glycogenin 2 pseudogene 1)
- CRIPTO3 (cripto, EGF-CFC family member 3)
- NANOGP1 (Nanog homeobox pseudogene 1)
- MGAT4C (MGAT4 family member C)
- ZNF99 (zinc finger protein 99)
- ZNF519 (zinc finger protein 519)
- HYPK (huntingtin interacting protein K)
- KIN (Kin17 DNA and RNA binding protein)
- TYW5 (tRNA-yW synthesizing protein 5)
- ZNF665 (zinc finger protein 665)
- WDPCP (WD repeat containing planar cell polarity effector)
- METTL21A (methyltransferase 21A, HSPA lysine)
- ZNF26 (zinc finger protein 26)
- DPPA4 (developmental pluripotency associated 4)
- MDM4 (MDM4 regulator of p53)
- DDX50P1 (DEAD-box helicase 50 pseudogene 1)
- SAG (S-antigen visual arrestin)
